bosentan
Homo sapiens, DrugCentral

Targets (4):
- ABCB11 (ATP binding cassette subfamily B member 11): pIC50 4.42; transporter
- EDNRA (endothelin receptor type A): antagonist; mechanism of action; pKi 8.19; gpcr
- EDNRB (endothelin receptor type B): antagonist; mechanism of action; pKi 7.1; gpcr
- NR1I2 (nuclear receptor subfamily 1 group I member 2): nuclear hormone receptor
